# TBX19 (T-box transcription factor 19)

Organism: Homo sapiens
Source: ChEA3 tissue library, skin
Content: genes co-expressed with the factor in samples of this tissue

Co-expressed genes (299):
RP11-776K3.1, PPP1R2P1, TMEM167AP1, RP11-111F5.6, CTD-2006C1.10, LA16C-3G11.7, RP11-454P7.3, TUFMP1, RP11-345K9.3, GRM8, POTEG, GRAMD4P2, SPATA31C2, AC104057.1, RP11-667F9.1, COX6CP12, GTF2IP13, NFYAP1, POTEI, RP11-11M20.2, AC000362.1, AC104073.1, PMPCAP1, CCDC144NL, MED15P7,
INTS4P2, BAGE2, OR51J1, RP11-536C10.10, INTS4P1, OR51I2, POTEE, OR8B8, OR51Q1, OR51B6, OR8D2, POTEH, AKAP8P1, NF1P6, OR51M1, NF1P8, AC104389.31, CENPIP1, OR52D1, OR8D1, OR8B6P, OR8B2, INTS4, OR8B4, OR8X1P,
OR8A2P, ZNF878, OR51B8P, MED15P1, RP13-492C18.2, FAR2P4, TRPM3, FAR2P1, RP11-335E8.1, OR8B10P, CTD-2269E23.3, OR8G3, TPTE, SUCLA2P2, AGMO, GS1-600G8.4, TBX10, AC009310.1, OR8C1P, RP11-91P24.3, RGPD2, OR51I1, EIF3FP1, ATXN3L, RP11-536C10.26,
GOLGA2P11, SLITRK5, RP11-746P2.3, OR51A10P, PCDHA10, OR8G2P, RP11-419L9.1, RPL32P14, PDE3A, RPL23AP94, RP11-299H22.3, EPHA3, PCDHA3, CCDC102B, MYH4, SUCLG2P4, PCDHA9, SRSF1P1, BNIP3P25, AACSP1, AC073091.2, ANKRD30A, OR10D3, MYH1, RP11-275A14.1,
RYR2, PHF2P2, KRT8P4, RP11-42L13.3, PCDHA8, OR8B9P, RP11-419C19.3, DPPA3P3, PES1P1, SALL4P1, SKOR1, RP11-601H16.1, BX072566.1, NBPF5P, MYH13, CTD-2269E23.2, ABCC6P1, RP11-419C19.1, OR8Q1P, OR51B3P, OR8G1, AL356585.1, AL356585.2, AC000374.1, MOCOS,
GAMTP2, PCDHA2, CLPSL1, RP11-1023L17.2, TMPRSS5, ST8SIA4, RP11-262H14.5, RP11-328P23.2, AC136616.1, MORC4, OGT, HNRNPA1P29, SPATA31C1, MZF1, OR8B1P, RP11-702C7.1, OR3D1P, OR51B2, DYNC2H1, SLC6A10P, RP11-467M13.3, DUXAP9, ZNF608, DNM1, DUX4L27,
CTB-118P15.3, SREK1, RP11-401G5.1, RP11-373A6.1, TNRC6A, RP11-440D17.5, KIF28P, RP11-124L9.2, RP5-1173I20.1, PCDHA7, AC002075.3, ZNF800, CCDC144BP, ACP6, OR51K1P, RPP40P1, OR13G1, SHROOM4, AP000705.6, HERC2P2, WI2-88277B6.1, MS4A13, NAIP, RP11-498E11.2, GUSBP2,
SLC24A2, BICD1, RP11-124L9.6, RAC1P9, MORN1, RP11-351O1.4, SYTL5, ZNF594, FAR2P2, GRAMD4P4, RPL3P6, AC011530.4, IRS2, CTC-512J14.5, RP11-328P23.3, RGPD5, RP11-848G14.5, OR8B3, GLULP6, VN1R53P, NBEA, STAG3L3, AC009477.7, RP11-1415C14.3, TXNL1P1,
RP11-378I6.2, HGF, MAPK6P2, RP11-648O15.1, ACTBL2, HEMK1, RP11-347H15.5, GS1-541M1.2, TMTC2, RP13-492C18.1, HERC2P4, ZSWIM6, ACTR3B, SNX18P3, MEOX2, RBM39, ANKRD18A, SRSF11, SCART1, DUX4L37, MRPS25, RP11-378I6.3, SOX5, STAG3L2, RBPJP5,
BMS1P13, QRSL1P1, BX004987.1, MDM4, RP11-344E13.1, KHDC4, ARL5AP2, SNX18P12, ZNF101P2, AC087499.5, NSUN5P1, WDR27, POTEF, POTEB, OR51B5, LUC7L3, SH3GL2, ALK, CDRT15P5, GOLGA8A, WWP2, PCDHA6, BOD1L1, UGGT2, RPL32P3,
FOXR2, CTD-2134P3.2, RP13-146A14.1, BMS1P22, CCT6A3P, COG8, NF1P7, AP000705.8, USP24P1, CTC-534B23.1, RP11-366M4.14, RP11-814E24.3, PDLIM1P3, PCDHA5, PABPC1L, DCAF16, HERC2P9, SCAND2P, CCDC14, AL589743.1, SMG1P5, DNM3, AP000769.1, RBM6, POLR2J2,
CROCCP3, INTS3, ZNF780B, PRPF19P1, PRSS33, TIA1, AL050303.11, SLC25A24P1, SPDYE16, COL19A1, BP-2189O9.2, OR8B7P, OR51AB1P, PSMD10P1, RARRES2P2, TET1P1, BRIX1P1, CACNG8, FTO, RP11-9J18.1, KCNV2, UBE2V1P12, VENTXP3, RP11-484D4.3
